negative regulation of mitotic nuclear division
Danio rerio, Gene Ontology annotations

Any process that stops, prevents or reduces the rate or extent of mitosis. Mitosis is the division of the eukaryotic cell nucleus to produce two daughter nuclei that, usually, contain the identical chromosome complement to their mother.

Identifier: GO:0045839
Synonyms: down regulation of mitosis; down-regulation of mitosis; downregulation of mitosis; negative regulation of mitosis
Parent terms: is a regulation of mitotic nuclear division; is a negative regulation of cell cycle process; is a negative regulation of mitotic cell cycle; is a negative regulation of nuclear division
Regulates: negatively regulates mitotic nuclear division
Child terms with annotated genes: negative regulation of mitotic metaphase/anaphase transition (11)
Aspect: biological process
Evidence codes: IBA biological aspect of ancestor; IMP mutant phenotype

Genes annotated directly (2):
- nme6 (NME/NM23 nucleoside diphosphate kinase 6): involved in, IBA
- fbxo5 (F-box protein 5): acts upstream of or within, IMP PMID:18480162

Further genes annotated to more specific terms (10):
tex14, zwilch, spdl1, bub1bb, bub1, bub1ba, ttk, kntc1, znf207a, znf207b
